# NR1D2 (nuclear receptor subfamily 1 group D member 2)

Organism: Homo sapiens
Source: ChEA3 tissue library, adipose
Content: genes co-expressed with the factor in samples of this tissue

Co-expressed genes (300):
PCMTD1, POLI, PPM1A, DDHD2, ZDHHC17, ENPP4, EIF4E3, TBC1D15, CD46, GABPA, NHLRC3, KMT5B, ZMAT1, PHF10, CSDE1, SELENOP, RCOR3, FBXO3, WWP1, EFCAB14, STX7, ECM2, MTURN, FAM107B, SERINC1,
CEP57, BNIP2, ADGRL4, ZRANB2, RNF180, CRBN, PLEKHF2, CCDC82, VAMP4, KAT2B, ZNF25, YAP1, ZBTB14, ADAM22, FBXL3, CD164, HBP1, PCMTD2, RABL3, SENP7, ZMYND11, MDFIC, CREBL2, LPGAT1, ATG14,
RBM26, OGA, IKZF5, MFSD8, N4BP2L1, DYNC1LI2, LRRCC1, LUC7L2, ZNF204P, CCDC50, CERT1, CAT, RNF146, EPB41L2, CEP120, IGIP, SH3BGRL2, GPR160, ITGA1, CCDC39, PIK3CB, PALMD, ZNF326, ABCA5, SRSF11,
CPED1, FCHO2, PRP4K, HNMT, NEK7, KLF11, GHR, AC013461.1, CCNT2, SLC25A36, FRA10AC1, DPP8, RNF38, TIA1, CALM1, AGO4, ANKRD29, HMGB1, ANAPC4, TTC14, OXR1, GIMAP6, USPL1, MYCT1, DSG2,
PAFAH1B1, RHOQ, RGS22, CD36, ARGLU1, TENT2, SORBS1, U2SURP, PPP4R3B, CASD1, SESTD1, MYSM1, DDX17, KTN1, ALG10B, SNX1, FGL2, THAP12, ZNF33A, PNISR, SKAP2, GOLGA8N, TENM1, SH3GLB1, SAP30L,
METTL14, RNPC3, CREBZF, COL25A1, UACA, PDE6C, TEK, ZNF224, ZDHHC21, PLSCR4, CD2AP, AC069282.6, DPY19L2P1, UBA2, FBXO11, PPP3R1, IMPG1, KLHDC1, DSC2, TRMT13, ZNF441, AIDA, NTRK2, NR2C1, SF3B1,
LMBRD1, ADGRF5, RIMKLB, TCF4, SEPTIN2, LPAR6, CYYR1, PLEKHH2, TMEM168, ANGEL2, ABLIM1, UBL3, CAV1, NOVA1, TTPA, NAB1, LVRN, EMCN, CLIC2, SEC62, FOXJ3, MBTD1, PRKAA1, UGP2, ZNF24,
ZNF84, SACM1L, FOXN2, CCDC191, TSPAN12, PJA2, MTF2, DENND11, TRAPPC6B, USP12, ASPH, NR3C1, PPP1R21, KLF8, DPY19L2, PCDHB4, MT-ND1, YTHDC1, GPC3, MYO6, SPARCL1, EZH1, TAB2, DMTF1, NEK3,
FHIP2A, PRKAR2B, DDR2, DCUN1D4, GPBP1L1, ARHGEF6, CREBRF, LRCH1, SEPSECS, PPP4R1L, CNTNAP3B, ARHGAP19, AP000445.1, ARPP19, SLAIN2, THOC1, PKN2, SLC25A27, CEP126, MARCHF7, ZC3H7A, CPSF6, ZNF449, SUCNR1, CEBPG,
EOGT, GPBP1, AGBL3, FAR1, SRSF5, TMEM167B, PRKAR1A, PTPN11, RASSF3, PER3, ANXA1, LRRC8C, NIPSNAP3B, H2AZ2, SGCB, SLU7, ACBD5, GOLGA8J, MYZAP, SV2B, TM4SF18, CEP68, CCDC85A, LRRC70, PPP3CB,
TMEM150C, SENP6, MBNL1, GATAD1, BCAP29, ABCA11P, AFDN, REV1, AP1S2, CCDC14, LUC7L3, NPY5R, LIMCH1, ANKRD10, TMEM50B, MARK1, WSB1, GIMAP2, ATF2, DLG1, ZNF662, ZC3H11A, MAP4K3, RNF19A, DDX42,
GIPC2, RBL2, UFL1, GIMAP8, CRY2, LIMA1, HNRNPH1, GNAI1, PICALM, C1orf115, LDB2, PREX2, OSGIN2, SYCP2, CARD8, RRN3P1, SNX5, ZNF182, CELF2, N4BP2L2, ZNF700, HECA, PTBP2, PECAM1, PARM1
